Organism: Homo sapiens
Source: ChEA3 tissue library, other lower GI
Content: genes co-expressed with the factor in samples of this tissue

Co-expressed genes (300):
DUSP28, MLIP, PRRG4, PGBD4, TADA2A, YIPF4, CNOT10, FRMPD2, TMEM231, BBOF1, ZNF791, MAS1, CEBPZOS, RRN3P3, ZNF283, PAAF1, SRGAP3, RAET1E, LYRM7, FAM221A, MT-ND4L, ZNF383, AK7, ZNF273, TAF1D,
C12orf60, ALKAL2, RP11-451G4.2, DEPDC4, SLC22A20P, MAGI1, ZNF566, ZSCAN5A, CEACAM8, TNFRSF10A, ERICH5, ARHGEF35, RP11-10O17.1, TRIM72, TMEM161B, ICA1, BICDL2, PIGL, KBTBD12, GCNA, FHAD1, ARMC3, TOP1, TMEM191C, SVIP,
DNAL1, ZFP42, FXYD6-FXYD2, TBC1D27P, ZNF611, CCDC13, ARHGAP8, GTF2IP7, HNRNPA1L3, RP11-192H23.4, HINT3, OMG, C5AR2, HEY2, ZC3H6, ZNF701, SNIP1, THEM4, ANKFN1, ANKRD18A, RASEF, TMEM266, EFCAB12, SYNE4, IFT54,
ANKRD20A3P, ALDH6A1, CCDC146, CLNK, GPAA1P2, KIF27, PYY2, HOXB4, RP11-462B18.1, RAB4B, ZNF765, CFAP221, TEN1-CDK3, TUBD1, ZNF329, VWA3A, TLR5, TANGO2, OAZ3, MRLN, CCR4, GALR1, SULT2B1, DEUP1, AP1S3,
HLA-W, SLC25A33, YWHAEP7, RP11-645C24.4, CFAP251, ZBBX, DNAI2, APOBEC3A, FSD2, MT-ND3, PRKAG2, RP11-486A14.1, EFCAB11, DLX6, CFAP100, RSPH4A, ATP6AP1L, TPST2, ZBTB35, C19orf18, ZNF114, DHFR2, CXorf38, RHEX, FAM81B,
ZNF774, RYR3, CR392000.1, ZNF813, RSPH3, SCAND3, KRT8P28, LARP1B, P2RX2, PPP1R36, PRAMENP, CYP4F62P, DDX25, DNAJB13, OFD1, ZNF474, RP11-480I12.9, RASGEF1B, LARP7, PCDHB1, CHST6, RP13-228J13.8, FAM153B, SLC26A5, OR7E94P,
PTPN2, ZNF674, ANKUB1, GEMIN6, CFAP53, CDHR4, SLC25A45, ESR2, ZNF440, MRPS31P2, TTLL10, HOXB7, MSX1, RSPH10B, OR7E28P, TBC1D30, DNAAF1, MEMO1, RP11-206P5.1, ZNF969P, TUBB8P7, IKZF3, TEC, GDPGP1, RSPH1,
TMEM265, AP000721.4, FBXO16, AK9, AE000661.36, OR4N3P, LRTOMT, MPV17L, MEFV, IZUMO1, DYNC2I1, MAGEB17, CFAP65, CHST12, KIAA2012, KCNRG, OR7E37P, FAM177A1, HMGB1P45, MREG, RPL6P12, ATP6V0D2, MBL1P, RAB28P5, ODAD1,
RP11-793I11.1, MS4A8, PDE6A, TSACC, PAX2, AP000619.5, CAPS, AC093642.5, ZNF556, PLIN5, IHO1, RP11-465B22.3, RP11-56M3.1, SRARP, SPAG8, TMEM209, GTF2IP12, FAM174B, HMGA1P3, RP11-321A17.3, EXPH5, FAAHP1, DRC5, HSPA4L, AFMID,
DNAI7, LRP2BP, TTYH1, PCBD2, SLC25A16, G6PC2, IFT56, MAP3K13, TATDN2P1, LRRC43, MTO1, CCDC180, LPAR3, AC003682.17, EDRF1, RP11-175B9.2, KLRK1, AGAP12P, ZNF527, ZNF876P, OTUD7B, RPS6KA5, LMNTD1, ARSD, DMAC2L,
CD200, DCDC1, ORC6, TMEM88, CCDC81, FTCDNL1, STX19, RCC2P6, DNAAF4, SHTN1, RNPC3, GOLGA8S, NEK5, RP11-326L17.1, FLACC1, ARMH1, SNTN, CADM1, SLTM, PRP4K, VWA3B, VMAC, RP11-178C3.1, PLA2G3, PHACTR4,
NUDT14, EEF1GP7, CCNL2P1, ZNF552, HOATZ, CBX3, ZNF605, RNF32, SENP8, MOGAT1, LRRIQ1, RP11-333E13.4, SPAG1, GPS2, LRRC74B, SERPINB10, KIF6, TRIM60P14, CTD-2026D20.3, AC007318.5, FAM197Y7, MTRNR2L4, MMP24OS, AMN1, KRT8P23

Transcription factor: ZNF600 (zinc finger protein 600)
